# homogalacturonan biosynthetic process

Organism: Arabidopsis thaliana
Source: Gene Ontology annotations
Aspect: biological process
Evidence codes: IBA biological aspect of ancestor; IDA direct assay; IMP mutant phenotype

The chemical reactions and pathways resulting in the formation of the pectidic homogalacturonan, characterized by a backbone of (1->4)-linked alpha-D-GalpA residues that can be methyl-esterified at C-6 and carry acetyl groups on O-2 and O-3.

Genes annotated directly (4):
- GAUT1 (galacturonosyltransferase 1): acts upstream of or within, IDA PMID:16540543 | involved in, IBA
- GAUT2 (galacturonosyltransferase-like protein): involved in, IBA
- QUA1 (Nucleotide-diphospho-sugar transferases superfamily protein): acts upstream of or within, IMP PMID:12368506 | involved in, IBA
- TSD2 (S-adenosyl-L-methionine-dependent methyltransferases superfamily protein): acts upstream of or within, IMP PMID:17425712

Identifier: GO:0010289
Parent terms: is a homogalacturonan metabolic process; is a cell wall pectin biosynthetic process
